HAUS complex
Danio rerio, Gene Ontology annotations

A protein complex that localizes to interphase centrosomes and to mitotic spindle tubules and regulates mitotic spindle assembly and centrosome integrity; in human, the complex consists of eight subunits, some of which are homologous to subunits of the Drosophila Augmin complex.

Identifier: GO:0070652
Synonyms: HAUS augmin complex
Parent terms: is a microtubule associated complex
Aspect: cellular component
Evidence codes: IBA biological aspect of ancestor; IEA electronic annotation; ISS sequence or structural similarity

Genes annotated directly (1):
- haus6 (HAUS augmin like complex subunit 6): part of, IEA; ISS

Genes annotated directly: part of, IEA; IBA (4):
- haus1 (HAUS augmin like complex subunit 1)
- haus2 (HAUS augmin like complex subunit 2)
- haus3 (HAUS augmin like complex subunit 3)
- haus4 (HAUS augmin like complex subunit 4)
